# BL2437 (PUS1)

Organism: Homo sapiens
Source: Harmonizome dataset NURSA Protein Complexes
Set type: protein complex
Association: protein-protein complex associations by identification of protein in complex recovered using IP-MS
Measurement: protein complex by immuno-precipitation followed by mass spectrometry

Genes (60):
HSPA2, AHNAK, DLAT, PLOD3, NUMA1, PBRM1, HSPB1, PDE4DIP, HSPA8, ISY1, SMARCA5, FANCI, TUBB2A, CAMK2B, SYNE1, SMARCE1, ZMYM2, ARHGAP18, TTC16, TUBB4B, MTCP1, RGPD3, PHB1, MKI67, SF3B1,
HNRNPU, TUBA3E, AMFR, LMNA, PHACTR1, CAMK2D, NOTCH2NLA, DNMBP, SUPT6H, CAMK2G, ALX1, HSPA6, TUBB6, CD2AP, ASH1L, HSPA1B, ITIH2, EIF4A2, SH3KBP1, HSPA5, RFC2, DLST, HEATR4, TUBB, RPS3,
CAPZB, KIF2C, DCD, RUVBL2, DNAJC5B, ABCF3, CAPZA1, TUBGCP2, ARMC7, DDX17
